ZNF253 (Homo sapiens): relations recorded in curated interaction databases

ZNF253 interacts with AKR1B1 (IntAct) [PMID 17353931]; FAXC (BioGRID) [PMID 33961781]; FBLN5 (BioGRID) [PMID 33961781]; LDOC1 (IntAct) [PMID 15670815]; NOTCH2 (BioGRID) [PMID 33961781]; RPL27A (BioGRID) [PMID 33961781]; TIMM50 (BioGRID) [PMID 33961781].